Organism: Xenopus tropicalis
Source: Alliance of Genome Resources disease annotations
Evidence codes: IEA electronic annotation

Associated genes (1):
- lrrc8a (leucine rich repeat containing 8 VRAC subunit A): implicated via orthology, IEA based on LRRC8A (Hsa)

Disease: agammaglobulinemia 5
An agammaglobulinemia that has material basis in heterozygous mutation in the LRRC8A gene on chromosome 9q34.
Identifier: DOID:0080588
Synonyms: AGM5; autosomal dominant agammaglobulinemia 5; autosomal dominant agammaglobulinemia due to LRRC8A defect
Parent terms: is a autosomal dominant disease; is a agammaglobulinemia
